Organism: Homo sapiens
Source: Orphanet rare diseases and associated genes

Associated genes (1):
- SMARCAL1 (SNF2 related chromatin remodeling annealing helicase 1): disease-causing germline mutation(s), PMID:20301550

Disease: Schimke immuno-osseous dysplasia
A rare a multisystem disorder characterized by spondyloepiphyseal dysplasia and disproportionate short stature, facial dysmorphism, T-cell immunodeficiency, and progressive, proteinuric steroid-resistant nephropathy.
Identifier: ORPHA:1830
Parent terms: is a Spondyloepiphyseal dysplasia and spondyloepimetaphyseal dysplasia; is a Malformative syndrome with dentinogenesis imperfecta; is a Disorder with multisystemic involvement and glomerulopathy; is a Immuno-osseous dysplasia
